tube development
Mus musculus, miEAA, miRPathDB GO Biological process mature

microRNAs (3):
mmu-miR-133b-3p mmu-miR-135a-5p mmu-miR-135b-5p
